resistance to chemicals: decreased (chitosan)
Candida albicans SC5314, Candida Genome Database phenotype annotations

Parent terms: is a resistance to chemicals: decreased

Genes whose perturbation gives this phenotype (2):
- ZCF31 (Zcf31p): null, homozygous diploid, classical genetics PMID:40118513
- MSS2: null, homozygous diploid, classical genetics PMID:33427576
